positive regulation of viral life cycle
Xenopus tropicalis, Gene Ontology annotations

Any process that activates or increases the frequency, rate or extent of viral life cycle.

Identifier: GO:1903902
Synonyms: up regulation of viral life cycle; up-regulation of viral life cycle; upregulation of viral life cycle
Parent terms: is a positive regulation of viral process; is a regulation of viral life cycle
Regulates: positively regulates viral life cycle
Aspect: biological process
Evidence codes: IEA electronic annotation

Genes annotated directly (1):
- kpna2 (karyopherin alpha-2 subunit like): acts upstream of or within, IEA
